Set: Regulation of T Cell Proliferation (GO:0042129)
Species: Homo sapiens
Database: Enrichr library GO Biological Process 2026
Set type: genes annotated to a Gene Ontology biological process
Resource: http://www.geneontology.org/

Genes (87):
- AIF1 (allograft inflammatory factor 1)
- ANXA1 (annexin A1)
- ARG1 (arginase 1)
- BTLA (B and T lymphocyte associated)
- CCDC88B (coiled-coil and HOOK domain protein 88B)
- CCL19 (C-C motif chemokine ligand 19)
- CCL5 (C-C motif chemokine ligand 5)
- CD1D (CD1d molecule)
- CD209 (CD209 molecule)
- CD274 (CD274 molecule)
- CD276 (CD276 molecule)
- CD28 (CD28 molecule)
- CD3E (CD3 epsilon subunit of T-cell receptor complex)
- CD40LG (CD40 ligand)
- CD46 (CD46 molecule)
- CD6 (CD6 molecule)
- CD70 (CD70 molecule)
- CD80 (CD80 molecule)
- CD86 (CD86 molecule)
- CEBPB (CCAAT enhancer binding protein beta)
- CLC (Charcot-Leyden crystal galectin)
- CLECL1 (C-type lectin like 1)
- CR1 (complement C3b/C4b receptor 1 (Knops blood group))
- DLG5 (discs large MAGUK scaffold protein 5)
- EBI3 (Epstein-Barr virus induced 3)
- FOXP3 (forkhead box P3)
- GLMN (glomulin)
- GPNMB (glycoprotein nmb)
- HLA-DMB (major histocompatibility complex, class II, DM beta)
- HLA-DPA1 (major histocompatibility complex, class II, DP alpha 1)
- HLA-DPB1 (major histocompatibility complex, class II, DP beta 1)
- HLA-DRB1 (major histocompatibility complex, class II, DR beta 1)
- HLA-E (major histocompatibility complex, class I, E)
- HLA-G (major histocompatibility complex, class I, G)
- IDO1 (indoleamine 2,3-dioxygenase 1)
- IL10 (interleukin 10)
- IL12A (interleukin 12A)
- IL12B (interleukin 12B)
- IL12RB1 (interleukin 12 receptor subunit beta 1)
- IL12RB2 (interleukin 12 receptor subunit beta 2)
- IL15 (interleukin 15)
- IL1B (interleukin 1 beta)
- IL21 (interleukin 21)
- IL23A (interleukin 23 subunit alpha)
- IL23R (interleukin 23 receptor)
- IL27 (interleukin 27)
- IL4 (interleukin 4)
- IL4I1 (interleukin 4 induced 1)
- IL6 (interleukin 6)
- IL6ST (interleukin 6 cytokine family signal transducer)
- LEP (leptin)
- LGALS3 (galectin 3)
- LILRB1 (leukocyte immunoglobulin like receptor B1)
- LILRB2 (leukocyte immunoglobulin like receptor B2)
- LILRB4 (leukocyte immunoglobulin like receptor B4)
- NCK1 (NCK adaptor protein 1)
- NCK2 (NCK adaptor protein 2)
- NCKAP1L (NCK associated protein 1 like)
- NR5A2 (nuclear receptor subfamily 5 group A member 2)
- PDCD1LG2 (programmed cell death 1 ligand 2)
- PLA2G2A (phospholipase A2 group IIA)
- PLA2G2D (phospholipase A2 group IID)
- PLA2G2F (phospholipase A2 group IIF)
- PLA2G5 (phospholipase A2 group V)
- PNP (purine nucleoside phosphorylase)
- PTPN11 (protein tyrosine phosphatase non-receptor type 11)
- PTPRC (protein tyrosine phosphatase receptor type C)
- RIPK3 (receptor interacting serine/threonine kinase 3)
- RIPOR2 (RHO family interacting cell polarization regulator 2)
- SDC4 (syndecan 4)
- SFTPD (surfactant protein D)
- SLC7A1 (solute carrier family 7 member 1)
- SPN (sialophorin)
- TFRC (transferrin receptor)
- TNFRSF13C (TNF receptor superfamily member 13C)
- TNFRSF14 (TNF receptor superfamily member 14)
- TNFRSF1B (TNF receptor superfamily member 1B)
- TNFRSF21 (TNF receptor superfamily member 21)
- TNFSF18 (TNF superfamily member 18)
- TNFSF4 (TNF superfamily member 4)
- TNFSF8 (TNF superfamily member 8)
- TNFSF9 (TNF superfamily member 9)
- VCAM1 (vascular cell adhesion molecule 1)
- VSIG4 (V-set and immunoglobulin domain containing 4)
- VTCN1 (V-set domain containing T cell activation inhibitor 1)
- ZP3 (zona pellucida glycoprotein 3)
- ZP4 (zona pellucida glycoprotein 4)
